Set: Alphapapillomavirus 3 transforming protein E6 (gene: E6)
Species: Homo sapiens
Database: Enrichr library Virus-Host PPI P-HIPSTer 2020
Set type: human proteins that interact, or are predicted to interact, with a virus or viral protein
Resource: http://phipster.org/

Genes (17):
RBL2, ARHGEF4, YWHAB, STAT1, YWHAQ, YWHAE, YWHAH, FN1, BAG3, SFN, GRB2, RB1, YWHAG, STAT3, YWHAZ, SRC, RBL1
